Organism: Schizosaccharomyces pombe
Source: Gene Ontology annotations
Aspect: biological process
Evidence codes: EXP inferred from experiment

Genes annotated directly (1):
- stt4 (1-phosphatidylinositol 4-kinase Stt4): involved in, EXP PMID:37815455

GO term: phosphatidylinositol 4-phosphate biosynthetic process
The chemical reactions and pathways resulting in the formation of phosphatidylinositol 4-phosphate.
Identifier: GO:0180048
Synonyms: 1-phosphatidyl-1D-myo-inositol 4-phosphate biosynthesis; 1-phosphatidyl-1D-myo-inositol biosynthetic process; phosphatidylinositol (PI)-4- phosphate biosynthetic process; phosphatidylinositol-4-phosphate synthesis; PI4P biosynthesis
Parent terms: is a phosphatidylinositol phosphate biosynthetic process
